GO term: positive regulation of transcription by RNA polymerase II
Species: Macaca mulatta
Database: Gene Ontology annotations
Description: Any process that activates or increases the frequency, rate or extent of transcription from an RNA polymerase II promoter.
Identifier: GO:0045944
Synonyms: activation of transcription from RNA polymerase II promoter; positive regulation of transcription from Pol II promoter; positive regulation of transcription from RNA polymerase II promoter; stimulation of transcription from RNA polymerase II promoter; up regulation of transcription from RNA polymerase II promoter; up-regulation of transcription from RNA polymerase II promoter
Parent terms: is a regulation of transcription by RNA polymerase II; is a positive regulation of DNA-templated transcription
Regulates: positively regulates transcription by RNA polymerase II
Child terms with annotated genes: carbon catabolite activation of transcription from RNA polymerase II promoter (1); positive regulation of transcription of Notch receptor target (4); positive regulation of transcription elongation by RNA polymerase II (24); positive regulation of transcription initiation by RNA polymerase II (40); positive regulation of snRNA transcription by RNA polymerase II (3)
Aspect: biological process
Evidence codes: IBA biological aspect of ancestor; IEA electronic annotation; ISS sequence or structural similarity

Genes annotated directly (6):
- AR (androgen receptor): involved in, IBA; IEA; ISS
- IRF2BPL (interferon regulatory factor 2 binding protein like): involved in, ISS PMID:17627301
- PPARG (peroxisome proliferator activated receptor gamma): involved in, IBA; ISS
- PPARGC1A (PPARG coactivator 1 alpha): involved in, IEA; IBA; ISS
- TFAP2B (transcription factor AP-2 beta): involved in, IEA; IBA; ISS
- TP53 (tumor protein p53): involved in, IBA; ISS

Genes annotated directly: involved in, IEA (603):
A0A1I7Q488, A0A5F7ZV16, ACTN4, ACTR2, ACTR3, ACVR1, ACVR2A, ACVRL1, AGO1, AGO2, AGRN, AHR, AKAP8L, AKNA, AKT1, ALX4, ANXA2, APBB2, APEX1, APP, ARHGEF2, ARID3A, ARNT, ARNT2, ARRB1,
ARX, ASCL5, ATF1, ATF2, ATF3, ATF4, ATF5, ATF6, ATF6B, ATF7, ATM, ATMIN, ATRX, BACH1, BARX2, BATF, BCAS3, BCL2L12, BEX1, BMAL1, BMAL2, BMP5, BMP6, BMPR1A, BMPR1B,
BMPR2, BORCS8, BPTF, BRCA1, BRD3, BRD8, CAMK1, CAMTA1, CAMTA2, CCDC62, CCN1, CD40, CD81, CDC5L, CDC73, CDH13, CDK12, CDK13, CDK7, CDK8, CDK9, CDX1, CDX2, CDX4, CEBPE,
CEBPG, CEBPZ, CHD6, CHD8, CHP2, CITED2, COPS5, CREB3, CREB3L2, CREB3L3, CREB3L4, CREBRF, CREBZF, CRLF3, CRX, CSF3, CSRNP1, CSRNP2, CSRNP3, CTCF, CTCFL, CTR9, DAB2, DAB2IP, DDIT3,
DDRGK1, DDX17, DDX3X, DHX36, DLL1, DLX1, DLX2, DLX3, DLX5, DMRT2, DVL1, DVL2, DVL3, E2F1, E2F2, E2F3, E2F4, E2F7, E2F8, E4F1, EAF2, EBF1, EBF2, EBF4, EDN1,
EGLN1, EGR1, EGR2, EGR3, EHF, ELF1, ELF3, ELF4, ELF5, ELK3, ELK4, ELL3, ENG, EPAS1, EPCAM, ERG, ESR1, ESRRG, ETS1, ETS2, ETV1, ETV2, ETV4, ETV5, ETV6,
F2RL1, F7FNY0, FADD, FGF1, FHOD1, FLI1, FOS, FOSB, FOSL2, FOXA1, FOXA2, FOXA3, FOXC1, FOXC2, FOXD2, FOXD3, FOXF1, FOXI1, FOXJ1, FOXJ2, FOXJ3, FOXK2, FOXM1, FOXN1, FOXN4,
FOXO1, FOXO3, FOXO4, FOXO6, FOXP3, FOXR1, FZD4, FZD5, GABPA, GALR1, GALR2, GALR3, GCM1, GCM2, GDF2, GFI1B, GLI3, GLIS1, GLMP, GMNC, GPS2, GREM1, GRHL1, GRHL2, GRHL3,
GTF2A1, GTF2A2, GTF2F1, GTF2F2, GTF2I, H2AZ1, HAND1, HAND2, HAX1, HCFC1, HCLS1, HDAC2, HDAC3, HDAC4, HDAC5, HES1, HES6, HEXB, HEY2, HEYL, HHEX, HIF1A, HINFP, HIVEP1, HJV,
HLTF, HMGB2, HOXA1, HOXA10, HOXA5, HOXA7, HOXA9, HOXB1, HOXB2, HOXB5, HOXB7, HOXC10, HOXC11, HOXD13, HOXD3, HOXD8, HRAS, HYAL2, IER5, IFI16, IFNB1, IGF1, IKBKG, IKZF3, IL13,
IL18, IL26, IL33, IL4, IL5, INHBA, INO80, IRF1, IRF2, IRF3, IRF4, IRF5, IRF6, IRF7, IRF8, IRF9, IRX3, ITGA6, JAG1, JAK2, JMJD6, KAT5, KAT7, KDM1A, KDM4C,
KLF10, KLF14, KLF15, KLF2, KLF4, KLF6, KLF7, KMT2A, LEF1, LEO1, LHX3, LHX4, LMX1A, LOC100425088, LOC100427466, LOC114674875, LOC695478, LOC698907, LOC709083, LOC711652, LOC713490, LOC719262, LRP5, LRP6, MACC1,
MAFA, MAFF, MAFG, MAML1, MAML2, MAML3, MAPK15, MAPK3, MAPK7, MAPKAPK5, MAVS, MECOM, MEN1, MEOX1, MEOX2, MESP1, MET, METTL23, MIXL1, MLX, MLXIP, MLXIPL, MMP12, MYCN, MYD88,
MYDGF, MYOD1, NAMPT, NCK1, NCK2, NCOA7, NDP, NFE2L1, NFE2L2, NFIA, NFIB, NFIX, NFKBIA, NFYA, NFYB, NFYC, NHLH1, NHLH2, NKX2-1, NKX2-4, NKX2-5, NKX2-6, NKX2-8, NKX6-3, NLRC5,
NOD2, NODAL, NOTCH1, NOTCH2, NOTCH3, NOTCH4, NPAS4, NPAT, NR2C2, NR2F2, NR3C1, NR4A3, NR5A1, NR5A2, NR6A1, NRF1, NRL, NUCKS1, NUFIP1, NXPE3, OGG1, OGT, ONECUT2, ONECUT3, OSR1,
OTX1, OTX2, PAF1, PAGR1, PARP1, PAX1, PAX2, PAX5, PAX6, PAX8, PAX9, PDX1, PER1, PF4, PFKM, PGR, PHF8, PHOX2A, PHOX2B, PID1, PIK3R1, PIK3R2, PIN1, PINK1, PITX2,
PKD1, PKD2, PKP1, PLAG1, PLAGL1, PLAGL2, PLPP3, POU2F1, POU2F2, POU2F3, POU3F2, POU4F1, POU4F2, PPP1R12A, PPP3CA, PPP3CB, PPP3R1, PRDM16, PRDM2, PRKD1, PRKD2, PRKDC, PRKN, PROX1, PROX2,
PRRX1, PSMC3, PTPRN, PURB, RAX, RAX2, RBPJ, RBPJL, REPIN1, RFX3, RFX4, RFX5, RFX6, RFX7, RFXAP, RGCC, RGMA, RHOQ, RIGI, RIPK1, RIT2, RNASEL, RNF20, RNF220, RNF40,
RORB, RPRD1B, RPS6KA1, RPS6KA3, RPS6KA4, RPS6KA5, RREB1, RRP1B, RTRAF, RUNX1, RUNX2, RUVBL2, SALL1, SATB2, SCX, SERPINF2, SETX, SFPQ, SFRP2, SIRT1, SIRT2, SIX1, SIX5, SKAP1, SLC9A1,
SMAD1, SMAD4, SMARCB1, SNW1, SOX30, SOX8, SP1, SP100, SP3, SP7, SPI1, SPIC, SRCAP, SREBF1, ST18, STAT1, STAT2, STAT3, STAT6, STEEP1, STING1, STRA8, SUPT4H1, SUPT5H, TAF1,
TAF12, TAF7, TAL1, TBK1, TBL1X, TBL1XR1, TBX2, TBX20, TBX21, TBX3, TBX5, TBXT, TCF12, TCF15, TCF21, TCF4, TCF7L2, TEAD1, TEAD3, TFCP2L1, TFDP1, TFDP2, TFEB, TFEC, TFR2,
THAP3, TLR3, TLR4, TLR7, TLR9, TLX2, TMF1, TNF, TNFRSF1A, TNIP2, TNKS, TOX, TOX2, TOX3, TRAF6, TRIAP1, UBP1, UCN, UHRF1, USF1, USF2, USP16, UTF1, VEGFA, VENTX,
VEZF1, WAS, WASL, WBP2, WNT2, WNT3A, WNT5A, WNT7A, WT1, WWOX, XBP1, XRCC6, YWHAB, ZBED1, ZBED4, ZBTB16, ZBTB17, ZBTB18, ZBTB41, ZBTB49, ZC3H12A, ZEB2, ZFP3, ZFP91, ZFX,
ZMIZ1, ZMIZ2, ZNF10, ZNF143, ZNF175, ZNF219, ZNF24, ZNF263, ZNF276, ZNF300, ZNF304, ZNF329, ZNF362, ZNF395, ZNF410, ZNF470, ZNF526, ZNF568, ZNF609, ZNF623, ZNF639, ZNF691, ZNF692, ZNF711, ZNF76,
ZNF775, ZNF784, ZSCAN21

Genes annotated directly: involved in, IBA; IEA (101):
- A0A5F8A5A0
- ABHD14B (abhydrolase domain containing 14B)
- AIRE (autoimmune regulator)
- AKIRIN1 (akirin 1)
- ASCL1 (achaete-scute family bHLH transcription factor 1)
- ASCL2 (achaete-scute family bHLH transcription factor 2)
- ASXL2 (ASXL transcriptional regulator 2)
- ATOH7 (atonal bHLH transcription factor 7)
- BCL9L (BCL9 like)
- CASZ1 (castor zinc finger 1)
- CCNC (cyclin C)
- CCNT1 (cyclin T1)
- CCNT2 (cyclin T2)
- CHUK (component of inhibitor of nuclear factor kappa B kinase complex)
- CRTC1 (CREB regulated transcription coactivator 1)
- CTNNB1 (catenin beta 1)
- DBP (D-box binding PAR bZIP transcription factor)
- DHX9 (DExH-box helicase 9)
- FOXH1 (forkhead box H1)
- GATA1 (GATA binding protein 1)
- GATA2 (GATA binding protein 2)
- GATA3 (GATA binding protein 3)
- GATA4 (GATA binding protein 4)
- GLIS2 (GLIS family zinc finger 2)
- GMEB1 (glucocorticoid modulatory element binding protein 1)
- GSX1 (GS homeobox 1)
- HIPK2 (homeodomain interacting protein kinase 2)
- HLF (HLF transcription factor, PAR bZIP family member)
- HNRNPU (heterogeneous nuclear ribonucleoprotein U)
- HOXB4 (homeobox B4)
- HOXC4 (homeobox C4)
- IKBKB (inhibitor of nuclear factor kappa B kinase subunit beta)
- ISL2 (ISL LIM homeobox 2)
- JUN (Jun proto-oncogene, AP-1 transcription factor subunit)
- JUNB (JunB proto-oncogene, AP-1 transcription factor subunit)
- JUND (JunD proto-oncogene, AP-1 transcription factor subunit)
- JUP (junction plakoglobin)
- KAT2A (lysine acetyltransferase 2A)
- LDB1 (LIM domain binding 1)
- LMO1 (LIM domain only 1)
- LMO2 (LIM domain only 2)
- MAX (MYC associated factor X)
- MED13L (mediator complex subunit 13L)
- MEIS1 (Meis homeobox 1)
- MEIS2 (Meis homeobox 2)
- MTF1 (metal regulatory transcription factor 1)
- MYBL1 (MYB proto-oncogene like 1)
- MYBL2 (MYB proto-oncogene like 2)
- MYOCD (myocardin)
- MYOG (myogenin)
- MYSM1 (Myb like, SWIRM and MPN domains 1)
- NCOA6 (nuclear receptor coactivator 6)
- NEUROD1 (neuronal differentiation 1)
- NEUROD2 (neuronal differentiation 2)
- NEUROD6 (neuronal differentiation 6)
- NEUROG1 (neurogenin 1)
- NEUROG3 (neurogenin 3)
- NFAT5 (nuclear factor of activated T cells 5)
- NFATC1 (nuclear factor of activated T cells 1)
- NFATC3 (nuclear factor of activated T cells 3)
- NFKB1 (nuclear factor kappa B subunit 1)
- NPM1 (nucleophosmin 1)
- NR1H2 (nuclear receptor subfamily 1 group H member 2)
- NR1H3 (nuclear receptor subfamily 1 group H member 3)
- NR1H4 (nuclear receptor subfamily 1 group H member 4)
- NR1I2 (nuclear receptor subfamily 1 group I member 2)
- NR1I3 (nuclear receptor subfamily 1 group I member 3)
- NR2E3 (nuclear receptor subfamily 2 group E member 3)
- NRIP1 (nuclear receptor interacting protein 1)
- PBX2 (PBX homeobox 2)
- PBX3 (PBX homeobox 3)
- PPARA (peroxisome proliferator activated receptor alpha)
- PPARGC1B (PPARG coactivator 1 beta)
- PRDM10 (PR/SET domain 10)
- RARA (retinoic acid receptor alpha)
- REL (REL proto-oncogene, NF-kB subunit)
- RELA (RELA proto-oncogene, NF-kB subunit)
- RFXANK (regulatory factor X associated ankyrin containing protein)
- RXRB (retinoid X receptor beta)
- SMAD2 (SMAD family member 2)
- SMAD3 (SMAD family member 3)
- SMARCA2 (SWI/SNF related, matrix associated, actin dependent regulator of chromatin, subfamily a, member 2)
- SMARCA4 (SWI/SNF related, matrix associated, actin dependent regulator of chromatin, subfamily a, member 4)
- SOX11 (SRY-box transcription factor 11)
- SOX17 (SRY-box transcription factor 17)
- SOX18 (SRY-box transcription factor 18)
- SOX21 (SRY-box transcription factor 21)
- SOX4 (SRY-box transcription factor 4)
- SS18 (SS18 subunit of BAF chromatin remodeling complex)
- TET1 (tet methylcytosine dioxygenase 1)
- TET2 (tet methylcytosine dioxygenase 2)
- TET3 (tet methylcytosine dioxygenase 3)
- TFAP2C (transcription factor AP-2 gamma)
- TP53BP1 (tumor protein p53 binding protein 1)
- TP63 (tumor protein p63)
- USF3 (upstream transcription factor family member 3)
- VDR (vitamin D receptor)
- YAP1 (Yes1 associated transcriptional regulator)
- ZBED3 (zinc finger BED-type containing 3)
- ZIC3 (Zic family member 3)
- ZNF750 (zinc finger protein 750)

Genes annotated directly: involved in, IEA; IBA (31):
KAT2B, MEF2D, NCOA3, MRTFB, LMO4, MRTFA, ZGLP1, SRF, MYB, NCOA2, KMT2D, FUBP3, POU2AF1, EP300, RNF4, ISL1, GATA6, TP73, TFCP2, CREBBP, NCOA1, SSBP3, GATA5, THRB, ZFPM2,
ECD, MEF2C, MED25, CALCOCO1, MEF2A, CIITA

Genes annotated directly: involved in, IBA (105):
A0A1D5QAM1 A0A1D5QC84 A0A1D5QKR8 A0A1D5QVX7 A0A5F7ZKU6 A0A5F7ZSP5 A0A5F8A4L4 A0A5F8AHF5 ABRA AKIRIN2 ANKRD23 ASCL3 ASXL1 ASXL3 ATOH1 ATOH8 ATXN7 BCL11B BCL9 BCLAF1 BCLAF3 BHLHE22 BHLHE23 CCNK CHCHD2
CRTC2 CRTC3 CYTL1 DCAF6 EDF1 F7BCI1 F7DC82 FHL5 GABPB2 GMEB2 HNF4A HNF4G HOXA4 KANSL3 KMT2C LMO3 LOC693785 LOC694887 LOC698256 LOC701473 LOC702864 LOC714689 LOC716490 LPIN1 LPIN2
LPIN3 MCRS1 MED12 MED12L MED13 MED19 MEIS3 NEUROD4 NEUROG2 NFATC2 NFATC2IP NFATC4 NR1D1 NR1D2 OLIG2 OLIG3 PAXBP1 PBX1 PBX4 PCBP1 PCBP2 PKNOX1 PKNOX2 PLAC8 PPARD
PPRC1 PTMA PTMS PTOV1 RARB RARG RELB RXRA RXRG SBNO2 SMARCA1 SMARCA5 SMARCAD1 SOX15 SOX3 SREBF2 SRY SS18L1 SSBP2 SSBP4 TAF3 TCF20 TEF TFAP2A TFAP2D
TFAP2E THRA THRAP3 ZC4H2 ZFPM1

Genes annotated directly: involved in, IEA; ISS (13):
- IL10 (interleukin 10)
- TGFB1 (transforming growth factor beta 1)
- MED1 (mediator complex subunit 1)
- EGFR (epidermal growth factor receptor)
- PELP1 (proline, glutamate and leucine rich protein 1)
- POU1F1 (POU class 1 homeobox 1)
- GPER1 (G protein-coupled estrogen receptor 1)
- TBL1Y (transducin beta like 1 Y-linked)
- SOX9 (SRY-box transcription factor 9)
- NKX3-1 (NK3 homeobox 1)
- TFE3 (transcription factor binding to IGHM enhancer 3)
- MYC (MYC proto-oncogene, bHLH transcription factor)
- MITF (melanocyte inducing transcription factor)

Genes annotated directly: involved in, ISS (4):
AHI1, HMGA2, NLRP3, PLSCR1

Further genes annotated to more specific terms (40):
AFF1, BTBD18, ELL, ELL2, F6TR90, F7ALC4, HNF1A, HNF1B, KAT8, LARP7, LOC702124, LRRC27, MED14, MED16, MED18, MED24, MED30, MED4, MEPCE, PAXIP1, PIAS1, PPP1CA, PPP1R10, PSMC6, PWWP2A,
SUB1, TAF10, TAF11, TAF13, TAF2, TAF4, TAF4B, TAF5, TAF6, TAF8, TBP, TOX4, WDR82, ZMYND8, ZNHIT1
